Organism: Mus musculus
Source: MSigDB 2026.2.Mm, GO molecular function

Members (21):
Slc45a2, Slc5a9, Slc2a8, Slc5a3, Slc5a4b, Slc5a2, Slc45a1, Slc2a2, Slc2a9, Slc2a1, Slc5a4a, Slc5a1, Slc2a4, Slc2a3, Slc5a10, Slc2a12, Slc2a7, Slc2a5, Slc5a11, Slc2a10, Mfsd4b5

Gene list: GOMF_HEXOSE_TRANSMEMBRANE_TRANSPORTER_ACTIVITY
hexose transmembrane transporter activity
Exact source: GO:0015149
